PMC5647233 F4
Homo sapiens, Enrichr library PFOCR Pathways 2023

Study: PMC5647233
Set type: genes read from a pathway figure of a published paper
Resource: https://pfocr.wikipathways.org/

Genes (10):
HBB, HBB-BH1, HBB-BS, HBB-BT, HBB-Y, HBD, HBE1, HBG1, HBG2, ZBTB7A
